Set: pleural disease
Species: Homo sapiens
Database: Harmonizome dataset DISEASES Text-mining Gene-Disease Association Evidence Scores
Description: A thoracic disease which may involve inflammation of pleura, collection of air within the pleural cavity, abnormal collection of pleural fluid, abnormal growths on the pleura (pleural tumor) and pleural plaques. The main causes of pleural diseases including pleural effusions are congestive heart failure, malignancy, parapneumonic infections and pulmonary embolism. (Human Disease Ontology, DOID_1532)
Set type: disease
Association: gene-disease associations from automated text-mining of biomedical literature
Measurement: association by text-mining

Genes (300):
FLCN, ADA, KNG1, FNIP2, FNIP1, MPO, KLKB1, PPCS, IL1B, ALB, ALOX5, PTGS2, PCLAF, TNF, TEF, CTSC, PDLIM7, MSLN, COL3A1, SLCO6A1, TADA1, WNT10A, CD4, SCAND1, SELP,
PTGES, ICAM1, PLA2G1B, PTGS1, TSC2, CRP, IL2, BET1, MAP1LC3C, SMUG1, FLNC, MEFV, IGH, CXCL8, ARR3, APLF, LYZ, PTBP3, F2RL3, FXYD1, ENO2, PGRMC1, GNRH1, POMC, TNFRSF18,
TAC1, PGP, PLA2G2D, MTOR, CFTR, LY96, AOPEP, CD79A, GRAP, CCL11, PTGDS, HIF3A, PDE4A, PER1, FBN1, PGF, IL17A, IL6, SFTPD, SOD2, IL10, HSF4, TACR3, FASLG, NOS2,
IL5, WDR13, C5AR1, LBR, CYS1, PDE1B, PRSS30P, B4GALT5, ELANE, SLC6A20, PPP3R1, HBA2, FAT3, TBP, TGFB1, NOTCH1, C1QC, TTN, GPANK1, CALB2, PPT1, TSC1, AGR3, FBXL15, BMP2K,
NPW, TUBE1, PYCR1, ERAS, MAN1A1, PPARGC1B, CHD3, PGR, KLHL27, CD34, ABCG4, NAGPA, PLAT, PMF1, ENPP3, TES, FGR, SPAG1, PRCP, ADAM2, ANXA1, CCL5, CD68, ATP12A, ATP4A,
UNG, HES5, PLA2G6, PRAMEF6, SNRNP40, SEMA4A, F3, AVP, IFI44, NTS, PPAT, PDZD4, TRAPPC9, HAGH, CSF2, SPP1, ACE, CP, PTPRE, TTC34, BIN2, SLC6A11, PARP1, GNPTAB, BCKDHA,
DNASE1, CYGB, IFI27, FTH1, TSC22D3, HRH4, DCSTAMP, HLA-C, PER2, AHSP, SCYL1, WRAP73, BAX, PTGER4, TOP3A, PRTN3, ESR1, SFTPB, SERPINA1, AMD1, NFKBIA, CXCL1, NDEL1, DPEP1, SPA17,
HSF1, F2RL1, RERE, C1QB, AURKAIP1, UST, BLVRA, PPARA, FGG, CDKN2A, ITGAM, SELL, DYNLRB1, IGLV5-52, F2, CD1B, FTL, PATE1, CCL25, ZMYND10, C1QA, CLCN6, SMTNL1, WDFY2, SGO1,
RORA, KRT19, RHOA, AVPR2, NOVA2, MMD, INTS11, IRAK4, TIA1, TNFRSF6B, USF2, ATN1, TREM1, TNNT2, VIL1, CD7, TNFAIP3, ITGAE, NF1, NALF2, XRCC6, PLCE1, ULK1, SMOX, TPO,
TP53, FBLN5, LARS1, CDAN1, CHST14, RFX1, H2AC20, H2AC18, H2AC19, SLC5A7, EPX, FSCN1, NR3C1, ACOT13, HRH1, PDPN, BLOC1S6, FHL1, SH2D1A, IGLV3-9, FOXD3, KEL, GABARAP, PAX5, THEM4,
VEGFD, SST, PTAFR, DUT, GUSB, PAOX, GOT1, MAD2L2, TNFSF8, CDK11A, TFEB, SDHAF2, PIM2, EPCAM, CCR3, JMJD6, EED, ACOT7, ECI1, UBAP1, BTNL2, GOT2, SETD2, HBD, CACNA1B,
CD6, C5, GBE1, AZU1, REL, CFI, SLC26A3, BIN1, SARS1, NR1H3, CD19, CD24, F13A1, SLC7A11, CLCNKB, SP100, SETD1A, BDKRB2, PTH, GYPA, NCAM1, IFNG, TGFB2, IL12B, FPR1
